Gene set: thick epidermis
Species: Mus musculus (genes given as human orthologs)
Database: Harmonizome dataset MPO Gene-Phenotype Associations
Description: increase in the width of the epidermal cell layer in the skin (Mammalian Phenotype Ontology, MP_0001219)
Link: http://www.informatics.jax.org/searches/Phat.cgi?id=MP:0001219
Set type: phenotype
Association: gene-phenotype associations from phenotyping studies of knockout mice
Measurement: association by various assays depending on phenotype

Genes (64):
ASB1, BLMH, BRD4, C8orf44-SGK3, CD109, CDK11A, CHUK, CISD2, CLDN1, COL7A1, CST6, CTSE, CTSV, DGAT1, DSC1, DSG4, EGFR, ELOVL3, FGFR2, FLG, FST, GJB3, GRHL3, GTF2IRD1, HBEGF,
HOXA13, HR, IKBKG, IL1RN, IRF2, IRF6, KDF1, KRT2, KRT9, LMNA, LRIG1, MAPK9, MPZL3, NCOA6, PAQR3, PBK, PKP3, PPARD, PPP1R13L, RASSF9, RELB, RIPK4, SCD, SFN, SGPP1,
SHARPIN, SHH, SLC27A4, SOCS1, SP6, ST14, SYNE2, TMPO, TNFAIP3, TRAF3IP2, TTC7A, UROS, ZDHHC13, ZDHHC21
